Organism: Homo sapiens
Source: MSigDB 2026.2.Hs, GO biological process

Members (20):
MAPDA, XDH, CDA, ADA, DERA, FUCA1, FUCA2, GBA1, GBA3, UPP1, ENPP4, PNP, GLA, GDA, UPB1, NUDT1, ADA2, UPP2, GBA2, NAGA

Gene list: GOBP_GLYCOSYL_COMPOUND_CATABOLIC_PROCESS
glycosyl compound catabolic process
Exact source: GO:1901658
